hsa-miR-124
Homo sapiens, Harmonizome dataset TargetScan Predicted Conserved microRNA Targets

Link: http://www.targetscan.org/cgi-bin/targetscan/vert_70/targetscan.cgi?mirg=hsa-miR-124
Set type: microRNA
Association: target gene-microRNA associations predicted using conserved miRNA seed sequences
Measurement: association by computational motif search

Genes (1631):
MAGT1, ZCCHC24, RSRC2, CHP1, USP14, GRIA4, CHSY1, AMOTL1, ETNPPL, STT3A, PDCD6, KANK1, TARBP1, PTPN9, MED12L, KCNK10, PAPSS2, TMEM87B, SLC10A7, TRIM45, PARP16, ATF7, DNAJC1, SLC16A1, FRMD8,
FAM177A1, ENPP4, TBX22, ANXA11, TMEM41A, ATF7IP, TOR1AIP2, RAB34, MDC1, RAB27A, BLOC1S6, RELA, HRCT1, EEA1, GCOM1, PABPC4L, PTTG1IP, GRIA3, SLITRK6, PPFIBP2, XYLT1, PGM2, LCOR, CCDC89, BMP6,
HIPK3, NECAP2, PCDH8, NAA15, CD164, THAP2, HEATR1, SMARCAD1, ABCC4, RYR1, RYR3, FOXQ1, COL4A1, SERTAD4, RAD17, MYH9, SEPTIN10, ALG2, SLC25A30, RFFL, RYK, GLRB, RNF128, NFATC1, IL11,
EFHC1, PLSCR3, ITPRID2, PTBP2, PLEKHH1, SORD, RHOG, OGFOD3, DNASE2, SEPSECS, ASPA, GRIA2, LUC7L2, P4HA1, SLC16A13, PARP8, SIX4, TOR3A, BMPR1B, MTR, PHACTR2, PTPN14, SLC66A3, ZNF219, KCNK2,
RREB1, TYK2, PTBP1, DRAM1, WTAP, GCDH, RNF213, PRKAG2, CHODL, GLI3, PGRMC2, C3orf38, ITGA7, ZBTB7B, ATP7A, STOM, LHX2, DMRT1, ROCK1, LRRC1, RBM24, MSRA, TMEM134, SERINC2, GGPS1,
NEK9, MAPK14, DDX6, MSRB1, RHOU, ASCC2, EPS8, SPINDOC, VAMP3, PLXNB2, SLC15A4, LRRC57, MOCS1, LCLAT1, ARL5B, ECI2, MYH10, HEBP2, WIPF1, METAP2, ZNF449, C1GALT1, POC1B, NID1, CRKL,
ITGB1, TCTA, ANTXR2, DMRTA1, SLC31A2, HTATIP2, TMED1, CLIC6, B4GALT1, LMF2, ATL3, EYA4, EYA2, FLOT2, SSH1, RYR2, RAD51, ATP1A1, SPHK1, MYO10, EVI5, SESTD1, KLHL24, CPT1A, SBNO2,
RAB10, GNAI1, TLCD3A, GTF2E1, PNPLA2, SCAMP2, SFT2D3, JADE1, RBL1, PTPN12, SLC17A5, MTM1, PAQR9, AHR, CERS2, TMEM109, PTPRZ1, PITPNA, PRRX1, CDH2, SLITRK4, NEURL1B, SMOX, SNAI2, OSBPL10,
OSBPL11, IL6R, SLC30A7, LRRC58, QKI, CPNE3, ANKRD27, PPARA, CDH9, SHC3, BCL9L, TFEB, CYB5A, SRPK3, SLC7A14, FXR1, PLEKHF2, TWSG1, WDR44, KIAA1958, RFX1, FSTL3, PTBP3, LRIG1, INPP5D,
GPD2, PRPS1, SPPL2A, SLC44A5, TMEM128, GNG10, DNAJC25-GNG10, DIPK2A, ARPC1B, AKT1S1, RNPEPL1, LIPE, VIM, PDE12, HIVEP1, IQGAP1, USP45, SHANK2, AHRR, KIF3A, RAB22A, ANKLE2, RASGEF1A, KPNA3, ARL10,
MANBAL, CSPP1, SLCO5A1, SVIL, SNF8, RNF135, GLIS2, DUSP15, SLC35G1, LNX2, C4orf46, SPOPL, SLC26A2, SOX8, PI4K2B, MYH11, C2orf69, OVOL2, ZMPSTE24, HIVEP2, PALLD, ALDH9A1, INTS6L, SFT2D2, GRID1,
APH1B, GGA2, MYLK2, SOS2, SDF2L1, KIF26B, SPTLC1, PPP1R3B, VPS35, TRMT10A, TET1, HIC1, PKN2, TUB, LAMC1, SERP1, PARP9, E2F5, DDX3X, CCND2, SYNCRIP, CHIC1, FCHSD2, DLX5, CDCA7,
ZBED4, DACT1, NAP1L5, PIK3C2A, IRF2BPL, ANXA4, CDCP1, NRG1, SUCO, YME1L1, DENND6A, BCAT1, LEMD3, PLP2, VAMP4, HECTD2, PTPRQ, RAB11FIP1, SGK1, NKAP, CADM1, SOS1, ESYT2, MAT2A, OPRK1,
NSUN2, FBXO38, CTNS, ABHD5, PUS3, CGN, CELSR1, PGM1, SGMS2, GPT2, RAPH1, ZNF614, TAOK1, DNMT3B, SLC9A2, NYNRIN, GSTK1, INSIG2, CNOT11, USP1, USP2, SLC35F5, INF2, PARD3, ADNP2,
RFX4, ENDOD1, CMPK1, ADAMTS14, DHRS1, SSH2, STK36, TSHZ1, CDK13, KAT7, ARMC1, TTL, MYRF, ZRANB2, VAT1, ICE1, STK26, PPM1F, CREBRF, HIVEP3, RTL8C, GATA6, ADAM19, PPP1R13L, ZNF275,
ILDR2, BRWD1, GNA14, SVIP, ALDH1L2, GXYLT1, RHBDF1, SLC22A5, DCAF16, CTDSP1, SMCO4, SUMF1, KLLN, ZFP36L1, ZBTB6, TOM1L1, SRSF6, NIPA1, GSN, ORC2, FRMD4B, PRPF38B, SLC9D1, MGAT4A, CAPN6,
BTBD7, NACC1, CASQ2, TPD52L2, CALCOCO1, FSD1L, SH3GLB1, TMEM267, NUP210, SYPL1, DNAJB14, IMPACT, SLITRK3, GALNT12, SNX16, CTDSP2, XPO4, PLXNA3, KIF2A, PCDH1, SLC30A2, NRAS, FPGS, RB1CC1, PGF,
TRIM39, CARNMT1, VCAN, SLITRK2, TLE5, FMR1, FCHO2, GNG2, PIP4K2C, EIF3B, GDAP1L1, CTDSPL, PRDX6, PODN, TP53INP1, PRDM13, TJP2, CD151, ELMO2, TMEM26, PLCXD3, RRAGD, PTPRJ, ZBTB11, HIF1AN,
HS1BP3, PIM3, PDE4B, ITGA3, PLOD3, CHST14, CLDND1, PHF6, JAKMIP3, FNDC10, PPP1R3D, PUS7, TRAF6, CCDC86, NR4A1, MKX, ZNF189, OSBP, THAP3, FNBP1, CALCB, PLCB1, SRGAP1, IFT56, G3BP1,
FAM76B, TFAP4, FLRT3, FXR2, RNF125, PRKD1, FZD4, USP30, ALKAL2, MAP3K1, FLOT1, ANKRD44, YJU2B, ACTR8, ELK3, SNTB2, WASF2, HADHA, NME4, ASF1A, CRTC3, SLC33A1, NEMP1, ENY2, ICE2,
SLC9A9, SAMD12, SHC4, IQGAP2, CC2D1B, PUS10, ARHGEF37, ROR2, MCF2, RELCH, NAP1L1, NAP1L3, FSTL5, COL12A1, RANBP10, NR4A3, RETREG1, MID1IP1, GMNC, SH3RF1, VAMP7, EML6, SEMA6D, JAG1, ENAH,
SHC1, PHKA1, SCN7A, BARX2, MVB12A, PPIF, TSEN54, IPO8, EYA1, STEAP2, ABCA1, RPS6KA4, BCL7A, EDEM1, MECP2, SERTAD2, INO80C, GRB2, FAM171A1, MTMR10, ITPR3, SLC35A4, THBS2, SHROOM4, SLC7A1,
NAPEPLD, SLC35F3, CEP43, LIMCH1, THOP1, ITSN2, SLCO4C1, TMEM63C, NIBAN2, FGD5, NR3C1, UBXN1, GDAP2, HDAC4, ITPKB, RNF141, KCTD7, FAM199X, EIF2S1, EMC8, TRIB3, PCGF2, N4BP1, CCND3, BCL6,
SPATA13, SLC25A39, PGPEP1, CHIC2, PLEKHF1, SLC29A1, YEATS2, CEBPA, KPNA1, RAP1GAP2, ADCYAP1, CLEC14A, MYO1E, NUDT18, GMFB, OSBPL8, PDZD2, VPS4B, MDK, CNEP1R1, NLGN4X, SLC31A1, EGR1, SNTA1, DMD,
ATP6V0A2, ACADVL, KIF26A, CASC3, AGBL4, ARID5B, ZSCAN20, PCDH9, TSC22D4, MEF2A, LMO4, BID, ATAD2B, GSS, ITPRIP, ARFIP1, CNTN1, ZNF608, SPRY3, RALGAPB, NRP1, MOB1B, RAB29, GCH1, GOLM2,
ZKSCAN3, RUFY1, SLITRK5, SNX18, NRG2, NUDCD2, EPHX4, KCNJ6, RWDD4, PCYOX1, GAS1, POGLUT1, GAREM1, TMEM260, PAPOLG, EDRF1, CALU, NCOA4, TMEM50B, ACAA2, NDFIP1, SGMS1, MYRIP, SDAD1, SLC22A3,
WWC3, SPECC1L, HEXIM1, DSG2, JAG2, DDX3Y, RTL8A, PIM1, CPEB1, TDG, LIF, CDC42EP3, NLGN4Y, PTDSS1, NEGR1, DAPK1, ZKSCAN8, GPAM, MYLIP, USO1, LRRFIP2, LCP1, ANXA7, AXIN1, UBE2B,
MACF1, OSBPL3, TXNDC9, ZNF503, DHCR24, PIK3CA, ARHGAP19, TMEM117, CEP85L, IFFO2, MYADM, KIAA2013, HBP1, CNKSR3, RDH10, ITPRIPL2, RASSF5, PEX19, ERN1, TLE4, GPATCH8, ARAF, UBN1, AMMECR1, DCTN4,
UHRF1, UBE4A, AQP1, DGAT2, EPHB4, POFUT3, AKAP6, FKBP15, EFCAB14, EPHA3, DCAF5, JAKMIP1, MORC4, REEP1, TCF3, NUMA1, STK38, GFPT2, MYORG, C9orf72, NXT2, PML, AP1M2, OSBPL7, ARHGEF1,
FAR1, LIX1, AR, SH2B3, CNTN3, MCUR1, PAM, MAPK4, ATAD1, MAPK10, KCTD8, STK4, SHPK, SGPP1, NECTIN2, EFNA5, FOSL2, SLC12A9, HADH, SH3KBP1, SLC18A2, NRP2, KIF16B, ZNF706, TAMALIN,
VPS37C, SGCZ, CHD1, TTC3, ERMP1, SPOCK3, CADPS, LRFN1, SH3PXD2A, CUL5, CBLN4, TOM1, FAM133B, KCNQ5, SCUBE3, EPB41L4B, FNIP2, GALNT13, MYNN, TFCP2L1, ATMIN, DLL4, RPS6KA1, PNKD, SLC39A9,
SNAP29, NOL4, SAP30L, RRAS, WDR81, FAM234A, SLC12A2, BCKDHA, MINAR1, SLC1A4, PCSK6, GRIN3A, ZNF148, WDR48, FBXO30, SLIT1, FAM81A, ST8SIA2, SP3, OLFM3, ARK2C, NKRF, RRBP1, TMEM168, RGS9,
DLX2, SPTY2D1, ULK2, USP38, DCAKD, CACUL1, MAP2K4, ELK4, AKAP19, CNN3, MITF, CPNE5, STARD7, TRIP10, THSD7B, FAM133A, BCL11A, MDGA2, KLF4, CPD, ANXA5, NXN, UPF3B, EYA3, VEZF1,
TRPS1, MLLT3, FURIN, WIPF2, ZNF687, HS2ST1, KIF13B, AGPS, DLX3, EPHA2, CREB3L2, UBE2G1, PSMD5, ACAN, PGM2L1, RAVER2, RNF114, UBE2O, SUSD6, CAPNS1, SEMA6A, KDELR2, ELF3, TXLNA, MED26,
CLMN, FAM76A, ELAPOR2, SMARCC1, SNCAIP, AK2, PTPN1, MYO9A, SLC30A4, ARHGAP39, MARCHF8, SEPTIN9, RPH3AL, DMXL1, VAT1L, OTUD1, SUCLG2, DENND2B, PDXDC1, SCML4, ZNF2, VCF1, ARFGEF3, FAM117A, INPP5B,
TDRP, TLN1, RBM33, GNAL, KLHL28, SP7, SFXN1, MARCHF7, OAF, TMOD1, RAPGEF1, PABIR2, HOXA5, EGR2, CBX2, RBCK1, QDPR, PNN, MECOM, TMEM150A, SLC7A8, QSER1, RAVER1, CAND2, MTX3,
ZFP36L2, LMAN2L, MAPRE1, HMGXB4, ATP6V0E1, RAB11A, SERTAD3, DEPTOR, NHLRC3, KCNQ3, SPRY2, CAPN1, CAV1, GIT2, FBRSL1, NR3C2, SNIP1, FARP1, SEPTIN11, CHST1, SEC61A2, SCD, SP1, AIF1L, SH2D5,
CCDC88A, SLC6A2, LYRM2, PTPRD, CDK4, F11R, ELOVL5, NFIB, ADCY9, NRCAM, DENND1B, ZNHIT6, HSF5, HEPACAM, GALNT9, MARVELD1, LIMD2, TACC1, SEC13, KCNJ2, GLCE, EMC10, RCOR1, RALGPS2, STYX,
FBXO27, USP48, DUSP3, SEC63, CAPN2, MPC1, KATNBL1, ZDHHC20, MBOAT2, PLEC, CHRD, DAP, RAB3D, CRAMP1, PHIP, SFRP5, TYSND1, APBA3, ANKRD13C, GYS1, MLXIP, ELOC, PHF19, CLDN11, GAS2L1,
RILPL1, LRRC7, CTXN1, ZCCHC10, FAM219B, MAP3K13, TRAPPC10, QSOX1, PDE5A, IGDCC4, TMED10, KDM5A, ATPAF1, GZF1, E2F3, ZNF25, SASH1, ADI1, RBMS3, SYT14, MACROD2, PDXK, RHBDL3, ABCD1, ELL2,
TSHZ2, WNK1, PID1, CPPED1, CNOT2, TRABD, RLIM, GLTP, MPZL1, ETF1, GID8, IPCEF1, AAK1, GAPVD1, NHLRC2, RALBP1, SREK1, CXADR, POLR3G, AMMECR1L, PPP6R2, DYRK2, DZIP1, RASSF3, LEMD2,
SLC35B2, B3GLCT, SNX6, ISG20L2, CEP68, RAB11FIP5, WIPF3, RBMS1, RASD2, RCAN1, FKBP1B, BCL2L11, SYNPO, RPIA, ZSCAN22, TACC2, SPOCK2, E2F6, ST3GAL1, RNF144A, TIA1, YIPF6, OSBP2, LRP6, TBC1D13,
AP3M1, ZNF3, CDR2L, TMCC3, RNF19A, NFAT5, SPTLC2, GPR153, BMP3, DAAM2, NUDT4, TRIM14, BICD2, SART3, ACSL1, SPRY1, EFNB1, ZDHHC3, TSPAN15, TPCN1, PIK3IP1, RARG, UNC119B, KANK4, JPH1,
LPP, KIF1B, EN2, ST8SIA4, PRTG, LMO3, ZDHHC2, CD276, WIPI2, PPP2R5E, THUMPD1, TBC1D1, XKR6, ATCAY, PANK1, ROCK2, FAM219A, TSKU, FZD8, REEP2, SAR1B, SNX4, G3BP2, RCBTB2, SORL1,
TMEM263, LPCAT3, BTG2, ZNF213, ERF, PALM, CEBPG, NPAT, MXD1, CCNY, COTL1, DENND4C, TFRC, RNF216, HRH1, CRAT, SUB1, TOX, ASB1, OTUD4, GK5, USP6, RAPGEF2, RBM20, EXTL2,
TBC1D20, MAP3K2, PRPF40A, PCDH7, ARHGEF40, PEA15, ACTN4, VSNL1, IST1, CAMTA2, HOOK3, SMAD5, EIF4EBP2, STAG2, SDK1, OSBPL6, KIAA1671, TSPOAP1, STAC, SLF2, RERE, DTX4, LPIN1, OTUD3, UBN2,
DIP2B, ANAPC7, APBB2, HDAC5, MATN2, DLG5, SLC27A1, EZH2, LRCH4, RALGDS, MMD2, CLOCK, SNX30, ZSCAN18, ZNRF3, PAQR8, EPN2, GALNT10, UBTD2, TMEM184B, STEAP3, CBL, TMEM143, BACE1, RALGPS1,
THUMPD3, IRF1, CSDE1, FAM78A, SGSM2, BAZ2B, TTC7A, TMEM170B, MYO5B, PDE7A, MTPN, EFHD2, DIAPH1, EDNRB, NUFIP2, SIGMAR1, FZD5, HIPK1, MCU, LITAF, TMEM245, JAZF1, NCKIPSD, MARK1, LRRC3,
MAML1, BRWD3, KCNK3, TMEM259, TSN, THEM6, AGPAT5, SLC34A2, CASK, TUBG1, PRKAA2, BACH2, RIMBP2, TXNDC5, PEMT, VSIG10, TEX261, NHLH1, AFF4, TBC1D9B, KCNA6, ZSCAN2, SPTBN1, CHMP2B, DCAF12L1,
ZSCAN25, CACNB2, NR2C2, RYBP, ARHGEF4, MYCBP, FRMD4A, ANO5, FAM222B, ATXN1L, SLC71A2, VPS37B, TCF4, PLEKHM1, PCGF5, ARRDC1, PER3, ARHGEF17, PHLDB1, ZFYVE21, ADGRA2, CCDC6, AMPD3, INTS6, RAP2A,
APLN, FMNL2, RAB11FIP4, PDE2A, VANGL1, PALM2AKAP2, ICMT, ACVR2B, FAM174B, SURF4, SLC44A2, STX2, RAB2A, SLC2A13, KATNIP, CACNA1E, INO80D, IPMK, CARHSP1, TADA2B, TMEM181, RAB3IL1, SPAG9, ETNK2, SH3RF3,
PLAG1, DICER1, TOMM34, PABIR1, EMD, SPRED1, CAMTA1, ITM2C, SYNC, FBXO31, LYSMD3, MAP3K3, SDC4, FNBP1L, DPYSL5, TMEM129, SH3BP5L, ZBTB41, CLIP3, RBMS2, USP47, DPY19L4, EFNB3, KLHL17, HIPK2,
CACFD1, FSTL1, ZNF292, IKZF2, SP2, CREB1, CLCN6, TPCN2, LDLRAP1, ZNF710, ZDHHC8, PTER, GGA1, KLF6, CTNND1, TP53INP2, AKT2, TANC2, AMOT, ADIPOR2, DPH3, DDA1, KCNN3, NAV3, FAM53B,
SOCS5, GPR85, STRN3, KCNA1, GNS, HS6ST3, EPHA10, DHDDS, PTAR1, CELSR3, ABCA2, SEMA5A, TAL1, GPR26, NUDT3, VDR, MTDH, TNRC6B, ZMAT3, GNAI2, MIB1, CASKIN1, RPS10-NUDT3, SAMD4A, CCDC50,
CMTM4, ANGEL1, NEUROD1, LARP1, PLAGL2, RBM12, DNM2, ARHGDIA, GNAI3, ASPNAT, PRRC1, ANKS1B, PCDH19, BRD4, EBF3, UBR7, ZFAND3, SEMA6C, SCN2B, BMF, GAMT, BPNT2, SLC38A12, JMJD6, WDFY1,
PLEKHM3, TJP1, TMEM198, EHD3, RHOQ, UHMK1, ADAMTS9, RAB43, DESI2, GNPDA2, XRN1, CUX1, ECE1, LIMS1, FGF14, LMAN1, SRGAP3, ANKRD13A, PTPN11, MAPK1, GUCD1, GRSF1, XPO5, PIKFYVE, CACNB4,
TENT5C, NUP58, FHIP1A, IDE, NEBL, PDE4A, SLC4A8, PSKH1, ZHX3, PAPPA, TFDP2, PDE10A, DGKE, KCNE5, SNX9, ARHGEF7, KLF15, MTMR12, SCN4B, BCL11B, FBXO10, PXMP4, ALG9, AGO1, PURA,
SMCR8, GNL1, NFIX, LPCAT2, SAMD4B, EMB, SORCS1, SGPL1, SLAIN2, ABHD4, WDFY3, LDLRAD4, SLC5A3, CCDC71L, RXRA, CDK18, C11orf87, TNKS, SLC22A15, KLF16, TENT4B, ACHE, L2HGDH, PAN3, STAT3,
ANKFY1, ZYG11B, DCAF7, HIP1, SREK1IP1, UBR2, KCTD5, ST8SIA1, SHISA7, SELENOI, RAP2B, FRAS1, EEF2K, DPY19L3, POU2F1, STK39, MAP1B, ADCY1, ADGRL1, GPC1, MAP7, TEAD1, UBE2G2, AK3, SSPN,
TGFBR1, GJC1, MGA, ZNF652, CBLL1, WNK3, TMEM178B, EPG5, ABL2, TRAF3, TENM1, ZDHHC7, BAHD1, MTMR6, STIMATE, SLC25A1, MXD4, METTL16, STRN, SLC9A6, NFIA, PCDH17, EBF1, KCNJ12, RASSF8,
ISY1-RAB43, ZBTB39, RAB14, HLF, OVOL1, SETBP1, DNAJB12, ARFGEF2, PPP6R1, STK35, LARP4B, CDC73, C1orf21, TMEM248, SLC16A14, ESS2, ANKIB1, C2orf68, TATDN2, AP1G1, SLC4A7, FAM135B, SKI, SMYD5, CDC14B,
NWD2, UBE2W, DYRK1A, AKAP13, ZNF507, CERT1, PEAK1, AK4, CORO2A, SMAD4, DCUN1D5, SOX12, RAB9B, PDE4D, TLL1, GATAD2A, TOB2, PMEPA1, ETS1, CACNA2D2, TRAM2, FGD6, PLEKHA6, SLC48A1, STX17,
TMOD2, NR5A2, SHISA9, RPS6KB1, CEP350, GRIN1, GNA13, FSTL4, GSK3B, SIK1, KLHL42, PEG3, TTC9, ZBTB34, DCUN1D2, YOD1, PRR14L, NPLOC4, USF3, REEP3, FAF2, DNAAF9, ETV1, KIAA0408, UCK2,
NR1D2, THRB, ZCCHC14, RRM2B, IL17RD, USP24, FBXO28, DENND11, NACC2, SBK1, MID1, PRICKLE2, VANGL2, KLF13, CCNT2, ATP2B4, ZBTB7C, CTC1, RUBCN, PAFAH1B1, MLEC, ZDHHC17, ABR, SSR1, NMT1,
DCP1A, ETNK1, LIN28B, C21orf91, NFASC, SMPD3, MYLK4, MIDEAS, EXTL3, NAV2, RCC2, SGCD, PPARGC1B, SIK2, LZTS1, MYO5A, HELZ, KPNA4, NAV1, MTF1, KCTD12, ONECUT2, FRS2, ARRB1, RNF41,
TET3, PLXNA2, BEND3, TECPR2, MAU2, GATAD2B
